hsa-miR-24
Homo sapiens, Harmonizome dataset TargetScan Predicted Conserved microRNA Targets

Link: http://www.targetscan.org/cgi-bin/targetscan/vert_70/targetscan.cgi?mirg=hsa-miR-24
Set type: microRNA
Association: target gene-microRNA associations predicted using conserved miRNA seed sequences
Measurement: association by computational motif search

Genes (625):
ATG4A, ARK2C, FST, TRIB3, RNF2, CDKN1B, VXN, NAIF1, PTPRD, DNAJB12, LIMD1, RUBCN, PRKCH, MXRA7, TTC17, MIX23, ZNF654, CALCR, APPL2, EXOG, GCNA, GNE, BNIP3L, NEFM, ATAD2B,
IFNG, SCML1, LMBR1L, RNF138, MPDU1, HEATR5B, LIPT2, KIF9, NDUFAF4, SNN, S1PR1, AGPAT1, TRIM66, GBA2, LOC100505478, PLCL2, FBLN1, CFLAR, C8orf58, HEG1, RAP1A, FAM78B, AGPS, ELL, HNF1B,
TENM1, KCTD21, FBXW4, SNCAIP, FAM161A, ARID5B, TNFRSF19, RAP1B, GRIA3, NFXL1, FAM168B, MNT, PXK, ZNF22, BHLHE22, CENPBD1P, SCAMP5, FGF11, KLF8, TMEM161B, RANBP10, CITED4, CCNI2, DBNL, MAST3,
PTPRF, BCL2L11, KSR2, NHERF1, DENND10, CMTM4, CCT3, SCML2, DLGAP4, KLHL1, NRP1, MYPN, INAVA, RBBP4, POGZ, IFFO2, SNTB1, ZNF697, APBA1, ZNF572, ADAMTS14, ABCB9, TMEM165, SECISBP2, MBOAT7,
UQCC1, TOP1, DLC1, FZD5, ZNF217, GABRA4, AARS2, DND1, CLTCL1, PER2, SBF2, COL11A2, CACHD1, ANGPT4, CRAT, PADI1, GPAT3, C6orf47, MBD6, TMEM9, CDV3, REEP2, NEK4, NRP2, CDX2,
LIMD2, NSD2, DMRTA2, VSTM4, RAB3IL1, PDGFRB, CAMK2B, DNAL4, CASTOR1, STC2, NIPSNAP1, PLOD2, GAB2, NAV2, RAB4B, ATP2B1, PNPO, IL1A, KMT5C, MOB3C, TMEM50B, MPI, DUSP16, NDST1, TBC1D22B,
SHISAL1, PTGER4, GRIP1, ACVR1C, RECQL5, SMG6, KLHL35, ZXDC, ZXDA, ARSA, POPDC1, ZXDB, ZBTB44, NCKAP5L, CHD5, TSPAN14, SEMA4B, TMEM216, PAQR3, TAF7L, VCPIP1, NOS1, SESN1, GDF11, VGLL3,
RAP2C, MBOAT1, PML, SIRPA, AVL9, GGA1, MARCKSL1, ACSL6, MAPK7, PTDSS2, RHBDL1, LAMC1, SSTR1, NEMP2, SOST, TMEM115, MIDN, SFXN5, B3GALT5, STRADB, GSK3B, CCN4, ADM, MBNL3, ZNF395,
TNFSF9, KRTAP6-3, NUP210, RBM41, PRKD3, NREP, ZCCHC24, RIMS2, MAGI1, ERBB3, TTC9C, DAZAP1, CNOT6, PIGS, POLR3D, ASB4, MATR3, NDRG4, PDGFRA, ARHGAP31, FERMT1, RNF11, PAK4, DAGLA, LIMK2,
PTGFRN, SH2D2A, PCDH10, CLSPN, HIF1AN, KCNK2, DVL3, STX6, EDA, KCNIP1, TMEM92, ATP1B2, LALBA, SERTAD1, SMAGP, MMAB, OGT, DEDD, INPP5B, TSPAN33, NDST3, SEMA4A, PHF23, SMYD5, PCBP2,
PPIL6, OTUD5, MGAT4A, SYP, TRPM6, STX5, RAVER2, FCGRT, YBX2, DYRK2, GPR155, ELP5, MBTPS2, DENND4B, RALA, H2AX, RAB8A, GUCD1, MEIS2, RBM27, KLF6, RASA1, TRABD2B, CELA1, DCAF16,
PIANP, PTPN9, NEMP1, USP2, CLCN6, FSCN1, RAB5C, TRIM68, ADD2, DIAPH1, CLCN2, VTI1A, CABP7, LRFN2, TMEM121B, MATN3, LYRM1, GRIN1, TIMM13, SLC12A6, MTMR14, ARHGAP26, HRH1, LAMB3, KRTAP2-1,
PSKH1, KPNA3, IL1R1, ENTPD6, LURAP1, WNT4, MXI1, CDKN1C, ZDHHC18, CCNI, TCERG1, INSIG1, STING1, MIA3, ARHGAP44, IL2RB, SOX7, FREM2, DUSP8, MEOX1, USF3, NEK6, SLC16A2, PRKRIP1, RBL1,
WTAP, PHLPP2, PIM1, PLK3, CREBL2, KCNJ2, NR1D1, ZCCHC14, SLC19A2, IQGAP1, RER1, CHMP7, ZNF24, SLC41A1, UBN2, FYB2, CCDC117, B3GNT1, NCOA1, ZNF532, NCALD, ZNF286A, EMX1, LYPLA2, TSHZ1,
MOCS1, SIAH3, MAPK14, PURA, ARHGAP39, RAB5B, FNDC5, LBR, MLEC, ZSCAN30, ADD3, AGPAT3, SKIDA1, SP1, GAD1, PPARA, C12orf43, BBC3, EML4, CSK, ZMAT3, CCDC32, MARK4, PHC1, NLK,
PER1, ANK3, ANGEL1, CSRNP2, LHFPL2, CARD10, GAL3ST3, FSTL4, VPS37D, DCANP1, NCAN, TMEM40, TMEM178B, CLCN3, TOMM34, CEP120, IPMK, EYA4, AAMP, FUT9, EXOC5, RGL2, DCAF11, FGD6, MMP14,
TRPC4AP, H1-10, PHF20, DLL1, YOD1, PGGT1B, DCHS1, ARID2, PEDS1, FAM107B, MIMS2, CHI3L1, NR5A1, ABRAXAS2, ATP6V0A2, NET1, SPSB1, EDAR, AIF1L, FRS2, SRL, LMTK2, SSR1, TP53INP1, SEMA5A,
PRDX6, EML6, HIP1R, ZMYM3, TXNDC12, TBC1D30, SEMA6A, SCARA3, AMOTL2, AMER3, DCUN1D5, GABPA, PDXK, TENT5C, REPS2, REEP1, KLHL3, CMTM3, TAOK1, PRSS8, KIF21B, KCNA6, NPAT, SEMA4G, VAV1,
RLIM, TNKS, SYS1, AXL, NECTIN2, KLHL15, SBK1, FBXL19, IRF1, GPR68, HTRA3, ICA1L, NID1, CD164L2, PEA15, SP6, GFPT1, ST3GAL1, SIRT2, ADAMTS15, CD28, PPM1D, FURIN, PLEKHH2, ACER3,
TSHZ2, LOX, CHIC1, PELI3, PRDM1, TCF7, ACAN, EBF3, SEMA6C, SELENON, TSC22D3, STX17, ADAM19, DCLK3, RNF40, MMP24, MRC2, ITGA3, ENTPD7, ZNF710, SNX30, EML3, MEN1, RPP25, PLEKHA8,
MTF1, PLEKHO2, NFASC, MAFG, PGM3, ZER1, MSI1, EPHA8, BMPR1B, PCDH17, FAM120C, ZNF805, DCBLD2, ADORA1, RNASEH2C, FGFR3, FAM117B, NLN, STK10, MEF2A, WIZ, ING5, CLCN5, CTNNBIP1, RARG,
AREL1, MRTFB, MAPKBP1, GARRE1, PEX19, PKDCC, KCMF1, GIGYF1, ADCY9, SNX13, ATXN7L3, SZRD1, LMNB2, NEDD4L, PIK3R3, ARSB, STAMBP, RAP2A, UCK2, KIAA1549L, EIF5, SPTBN4, ETNK1, MATCAP1, FAM20B,
LARP1, EFCAB14, LZTS3, KCNQ3, GTPBP1, GK5, NOL4L, CSNK1G1, GIT1, MCTP2, MTMR3, GRIK3, KLHL24, IGFBP5, SCRT2, ZNF264, TMTC1, CELF2, FAM167A, SH3PXD2A, NEUROD2, CUX1, WDTC1, CRY2, BMF,
TGIF2, SPCS3, CAMK2D, HIC2, TLL1, PIGK, PMEPA1, KPNA4, ARHGAP19, SNX1, CXADR, GAS7, EPB41L1, MCC, CACNA1E, HIC1, ZNF740, BMPR2, BCL2L2, ACVR1B, NFAT5, SRRM4, SOCS4, MEX3A, KIAA0930,
TMEM151B, UBFD1, STRN, IGF2BP1, NFIX, MTHFR, STX3, PLAG1, UTP25, RNF8, GPR173, AAK1, PURB, RIMS4, CBX5, PRKCA, WSCD1, ADCYAP1R1, SPIN1, LPP, XYLT1, BSN, SPATS2L, TNS1, ANKRD52
